GO term: nephron tubule morphogenesis
Species: Homo sapiens
Database: Gene Ontology annotations
Description: The process in which the anatomical structures of a nephron tubule are generated and organized. A nephron tubule is an epithelial tube that is part of the nephron, the functional part of the kidney.
Identifier: GO:0072078
Parent terms: is a renal tubule morphogenesis; is a nephron epithelium morphogenesis; part of nephron tubule development
Child terms with annotated genes: nephron tubule formation (14); distal tubule morphogenesis (3); mesonephric tubule morphogenesis (33); metanephric nephron tubule morphogenesis (8)
Aspect: biological process
Evidence codes: IEA electronic annotation

Genes annotated directly (1):
- WT1 (WT1 transcription factor): involved in, IEA

Further genes annotated to more specific terms (41):
HES1, KLHL3, NPNT, GPC3, FGF1, WNT11, HOXA11, SOX9, OSR1, PKD2, SIX1, SOX8, BMP2, IRX2, IRX1, PAX8, FGF2, GREM1, PAX2, BMP4, TACSTD2, IRX3, SHH, LGR4, TCF21,
HOXD11, KIF26B, HS3ST3A1, CITED1, HES5, TMEM59L, GDNF, FOXD1, WNK4, MYC, NOG, GATA3, LHX1, SALL1, HS3ST3B1, PKD1
